# DNA replication-dependent chromatin assembly

Organism: Xenopus tropicalis
Source: Gene Ontology annotations
Aspect: biological process
Evidence codes: IBA biological aspect of ancestor; IEA electronic annotation

The formation of nucleosomes on newly synthesized DNA, coupled to strand elongation.

Genes annotated directly (4):
- asf1a (anti-silencing function 1A histone chaperone): involved in, IBA
- asf1b (anti-silencing function 1B histone chaperone): involved in, IBA
- chaf1b (chromatin assembly factor 1 subunit B): acts upstream of or within, IEA
- nasp (nuclear autoantigenic sperm protein (histone-binding)): involved in, IBA

Identifier: GO:0006335
Parent terms: is a chromatin organization
